# rRNA methyltransferase activity

Organism: Macaca mulatta
Source: Gene Ontology annotations
Aspect: molecular function
Evidence codes: IBA biological aspect of ancestor; IEA electronic annotation

Catalysis of the transfer of a methyl group from S-adenosyl-L-methionine to a nucleoside residue in an rRNA molecule. The methyl group can be transfered to the nucleobase or to the ribose group of the nucleoside.

Genes annotated directly (3):
- FBL (fibrillarin): enables, IBA
- FTSJ3 (FtsJ RNA 2'-O-methyltransferase 3): enables, IEA
- FBLL1 (fibrillarin like 1): enables, IBA

Further genes annotated to more specific terms (20):
- ALG9 (ALG9 alpha-1,2-mannosyltransferase)
- BUD23 (BUD23 rRNA methyltransferase and ribosome maturation factor)
- DIMT1 (DIM1 rRNA methyltransferase and ribosome maturation factor)
- EMG1 (EMG1 N1-specific pseudouridine methyltransferase)
- FDXACB1 (ferredoxin-fold anticodon binding domain containing 1)
- METTL15 (methyltransferase like 15)
- METTL25B (methyltransferase like 25B)
- METTL5 (methyltransferase 5, N6-adenosine)
- MRM1 (mitochondrial rRNA methyltransferase 1)
- MRM2 (mitochondrial rRNA methyltransferase 2)
- MRM3 (mitochondrial rRNA methyltransferase 3)
- NOP2 (NOP2 nucleolar protein)
- NSUN2 (NOP2/Sun RNA methyltransferase 2)
- NSUN5 (NOP2/Sun RNA methyltransferase 5)
- RRP8 (ribosomal RNA processing 8)
- TFB1M (transcription factor B1, mitochondrial)
- TFB2M (transcription factor B2, mitochondrial)
- TRMT2B (tRNA methyltransferase 2 homolog B)
- TRMT61B (tRNA methyltransferase 61B)
- ZCCHC4 (zinc finger CCHC-type containing 4)

Identifier: GO:0008649
Parent terms: is a RNA methyltransferase activity; is a S-adenosylmethionine-dependent methyltransferase activity; is a catalytic activity, acting on a rRNA
Child terms with annotated genes: rRNA (adenine) methyltransferase activity (8); rRNA (cytosine) methyltransferase activity (4); rRNA (guanine) methyltransferase activity (4); rRNA (uridine) methyltransferase activity (5); rRNA (pseudouridine) methyltransferase activity (1)
